# Siah2

Organism: Mus musculus
Source: miEAA, miRTarBase mature

microRNAs (2):
- mmu-miR-351-5p
- mmu-miR-298-5p
